Organism: Homo sapiens
Source: Harmonizome dataset HPO Gene-Disease Associations
Set type: phenotype
Association: gene-phenotype associations by mapping disease genes to disease phenotypes
Measurement: association by data aggregation

Genes (8):
ROR2, H19, WNT5A, RBBP8, RUNX2, HOXD13, GATA1, GJA1

Gene list: short middle phalanx of the 5th finger
Absence or underdevelopment (hypoplasia) of the middle phalanx of the fifth finger. (Human Phenotype Ontology, HP_0004220)
Link: http://compbio.charite.de/hpoweb/showterm?id=HP:0004220
